# clathrin-dependent endocytosis involved in vitellogenesis

Organism: Drosophila melanogaster
Source: Gene Ontology annotations
Aspect: biological process
Evidence codes: IDA direct assay; IMP mutant phenotype

A clathrin-mediated endocytosis process whereby yolk proteins are internalized and trafficked through the endocytic pathway for yolk deposition.

Genes annotated directly (6):
- EndoB (Endophilin B): involved in, IMP PMID:24401369
- Rab5 (Rab5): involved in, IDA PMID:26265702
- Rab7 (Rab7): involved in, IDA PMID:26265702
- shi (shibire): involved in, IMP PMID:26265702
- Lis-1 (Lissencephaly-1): involved in, IDA PMID:26265702
- DCTN2-p50 (Dynactin 2, p50 subunit): involved in, IDA PMID:26265702

Identifier: GO:0061883
Synonyms: clathrin-dependent endocytosis involved in yolk formation
Parent terms: is a clathrin-dependent endocytosis; part of vitellogenesis
